GO term: cellular response to oxidative stress
Species: Mus musculus
Database: Gene Ontology annotations
Description: Any process that results in a change in state or activity of a cell (in terms of movement, secretion, enzyme production, gene expression, etc.) as a result of oxidative stress, a state often resulting from exposure to high levels of reactive oxygen species, e.g. superoxide anions, hydrogen peroxide (H2O2), and hydroxyl radicals.
Identifier: GO:0034599
Parent terms: is a response to oxidative stress; is a cellular response to chemical stress
Child terms with annotated genes: cellular response to reactive oxygen species (142); regulation of translation in response to oxidative stress (1); cellular response to hydroperoxide (10); oxidative stress-induced premature senescence (4)
Aspect: biological process
Evidence codes: IBA biological aspect of ancestor; IDA direct assay; IEA electronic annotation; IGI genetic interaction; IMP mutant phenotype; ISO sequence orthology; ISS sequence or structural similarity

Genes annotated directly (50):
- Prkn (parkin RBR E3 ubiquitin protein ligase): involved in, ISO; IEA
- Cd36 (CD36 molecule): involved in, IMP PMID:20978343
- Xbp1 (X-box binding protein 1): involved in, ISS; ISO
- Chchd4 (coiled-coil-helix-coiled-coil-helix domain containing 4): acts upstream of or within, IDA PMID:24101517
- Cst3 (cystatin C): involved in, ISO; IEA
- Eif2s1 (eukaryotic translation initiation factor 2, subunit 1 alpha): involved in, IMP PMID:27430620
- Coq7 (demethyl-Q 7): acts upstream of or within, IMP PMID:18635541
- Atp13a2 (ATPase type 13A2): involved in, IMP (occurs in cerebral cortex neuron) PMID:24334770; IEA; ISO
- Fancd2 (Fanconi anemia, complementation group D2): acts upstream of or within, IGI with Foxo3 (occurs in neural stem cell; occurs in brain) PMID:24483844
- Pink1 (PTEN induced putative kinase 1): involved in, IMP (occurs in striatum) PMID:18687901; IEA; ISO
- Zc3h12a (zinc finger CCCH type containing 12A): involved in, IDA PMID:21971051
- Cul3 (cullin 3): acts upstream of or within, ISO | involved in, IEA; ISO
- Sesn2 (sestrin 2): involved in, IMP PMID:23274085
- Brf2 (BRF2, RNA polymerase III transcription initiation factor 50kDa subunit): involved in, ISS; ISO
- Cul1 (cullin 1): acts upstream of or within, ISO | involved in, IEA; ISO
- Prdx5 (peroxiredoxin 5): involved in, IEA; IBA
- Nfe2l2 (nuclear factor, erythroid derived 2, like 2): acts upstream of or within, IMP PMID:20978266 | involved in, IDA PMID:20978343; IDA PMID:9240432; IBA; IEA; 1 more
- Rad52 (RAD52 homolog, DNA repair protein): acts upstream of or within, IDA PMID:19506022; ISO PMID:19506022 | involved in, IEA
- Park7 (Parkinson disease (autosomal recessive, early onset) 7): involved in, IMP PMID:21068725; IEA; ISO
- Gpx1 (glutathione peroxidase 1): involved in, IBA; IEA; ISO
- Prkaa2 (protein kinase, AMP-activated, alpha 2 catalytic subunit): involved in, IGI with Prkaa1 (positively regulates cytoplasmic stress granule assembly) PMID:27430620; IEA
- Ednra (endothelin receptor type A): involved in, IMP PMID:27899487
- Ppargc1a (peroxisome proliferative activated receptor, gamma, coactivator 1 alpha): acts upstream of or within, IMP (occurs in neuron) PMID:20566846
- Selenon (selenoprotein N): acts upstream of or within, IMP PMID:23325319; IGI with Ero1a PMID:25452428; IGI with Atp2a2 PMID:25452428
- Naglu (alpha-N-acetylglucosaminidase (Sanfilippo disease IIIB)): acts upstream of or within, IMP PMID:19409882
- Atf4 (activating transcription factor 4): involved in, IMP PMID:12667446; ISO; IEA
- Prkra (protein kinase, interferon inducible double stranded RNA dependent activator): acts upstream of or within, IDA PMID:10336432
- Tbc1d24 (TBC1 domain family, member 24): acts upstream of or within, IMP (occurs in neuron) PMID:30335140; IMP (occurs in hippocampal neuron) PMID:30335140; IMP (occurs in cerebral cortex neuron) PMID:30335140; ISO (occurs in neuron) PMID:30335140
- Ppia (peptidylprolyl isomerase A): involved in, ISS; ISO
- Nr4a2 (nuclear receptor subfamily 4, group A, member 2): acts upstream of or within, IMP (occurs in neuron) PMID:20566846
- Htra2 (HtrA serine peptidase 2): involved in, IMP PMID:24709290; IEA; ISO
- Mgat3 (mannoside acetylglucosaminyltransferase 3): acts upstream of or within, IMP PMID:26467158
- Sirt2 (sirtuin 2): involved in, IDA PMID:17521387
- Slc7a11 (solute carrier family 7 (cationic amino acid transporter, y+ system), member 11): acts upstream of or within, IDA PMID:17035536; IMP PMID:17035536; IMP PMID:23085521
- Atf2 (activating transcription factor 2): involved in, IMP (part of in utero embryonic development) PMID:17699753
- Keap1 (kelch-like ECH-associated protein 1): acts upstream of or within, ISO | involved in, IDA PMID:15282312; IDA PMID:15367669; IEA; ISO
- Snca (synuclein, alpha): acts upstream of or within, IMP PMID:16298531 | involved in, ISO
- Gpx5 (glutathione peroxidase 5): acts upstream of or within, IMP (occurs in germ cell of testis) PMID:19546506; IMP (occurs in cauda epididymis) PMID:19546506 | involved in, ISS; IBA
- Parp1 (poly (ADP-ribose) polymerase family, member 1): acts upstream of or within, ISO PMID:25378300
- Atp2a2 (ATPase, Ca++ transporting, cardiac muscle, slow twitch 2): acts upstream of or within, IGI with Selenon PMID:25452428
- Arl6ip5 (ADP-ribosylation factor-like 6 interacting protein 5): acts upstream of or within, IMP PMID:22210510
- Sod2 (superoxide dismutase 2, mitochondrial): involved in, ISS; IEA
- Rbx1 (ring-box 1): acts upstream of or within, ISO | involved in, IEA; ISO
- Trex1 (three prime repair exonuclease 1): acts upstream of or within, IMP PMID:23993650
- Fancc (Fanconi anemia, complementation group C): acts upstream of or within, IGI with Foxo3 (occurs in neural stem cell; occurs in brain) PMID:24483844 | involved in, IBA
- Prkaa1 (protein kinase, AMP-activated, alpha 1 catalytic subunit): involved in, IGI with Prkaa2 (positively regulates cytoplasmic stress granule assembly) PMID:27430620; IEA
- Foxo3 (forkhead box O3): acts upstream of or within, IGI with Fancd2, Fancc (occurs in neural stem cell; occurs in brain) PMID:24483844 | involved in, IDA PMID:17521387
- Rbm11 (RNA binding motif protein 11): acts upstream of or within, ISO PMID:21984414
- Slc1a1 (solute carrier family 1 (neuronal/epithelial high affinity glutamate transporter, system Xag), member 1): acts upstream of or within, IMP PMID:22732503
- Foxo1 (forkhead box O1): involved in, IDA PMID:22417654

Genes annotated directly: acts upstream of or within, ISO (4):
- Aldh3b1 (aldehyde dehydrogenase 3 family, member B1)
- Foxo4 (forkhead box O4)
- Pam (peptidylglycine alpha-amidating monooxygenase)
- Trim25 (tripartite motif-containing 25)

Genes annotated directly: involved in, ISS; IEA; ISO (13):
- Etv5 (ets variant 5)
- Fbxo31 (F-box protein 31)
- Nqo1 (NAD(P)H dehydrogenase, quinone 1)
- Pnpt1 (polyribonucleotide nucleotidyltransferase 1)
- Prkd1 (protein kinase D1)
- Prr5l (proline rich 5 like)
- Pycr1 (pyrroline-5-carboxylate reductase 1)
- Pycr2 (pyrroline-5-carboxylate reductase family, member 2)
- Pyroxd1 (pyridine nucleotide-disulphide oxidoreductase domain 1)
- Setx (senataxin)
- Slc4a11 (solute carrier family 4, sodium bicarbonate transporter-like, member 11)
- Vkorc1l1 (vitamin K epoxide reductase complex, subunit 1-like 1)
- Vrk2 (vaccinia related kinase 2)

Genes annotated directly: involved in, IEA (9):
- Chchd2 (coiled-coil-helix-coiled-coil-helix domain containing 2)
- Mt3 (metallothionein 3)
- Sod1 (superoxide dismutase 1, soluble)
- Endog (endonuclease G)
- Stau2 (staufen double-stranded RNA binding protein 2)
- Hdac1 (histone deacetylase 1)
- Ggt1 (gamma-glutamyltransferase 1)
- Penk (preproenkephalin)
- Kat2b (K(lysine) acetyltransferase 2B)

Genes annotated directly: involved in, IBA (9):
- Srxn1 (sulfiredoxin 1 homolog (S. cerevisiae))
- Gpx3 (glutathione peroxidase 3)
- Gpx7 (glutathione peroxidase 7)
- Gpx2 (glutathione peroxidase 2)
- Gpx6 (glutathione peroxidase 6)
- Msra (methionine sulfoxide reductase A)
- Gsr (glutathione reductase)
- Gpx4 (glutathione peroxidase 4)
- Gpx8 (glutathione peroxidase 8 (putative))

Genes annotated directly: involved in, ISO (10):
Dhrs2, G6pd2, G6pdx, Abl2, Prkcd, Slc11a2, Mapk8, Ngfr, Stx2, Bmp4

Genes annotated directly: involved in, IEA; ISO (16):
- Lonp1 (lon peptidase 1, mitochondrial)
- Aif1 (allograft inflammatory factor 1)
- Tmem161a (transmembrane protein 161A)
- Abl1 (Abl proto-oncogene 1, non-receptor tyrosine kinase)
- Arnt (aryl hydrocarbon receptor nuclear translocator)
- Stk25 (serine/threonine kinase 25 (yeast))
- Prdx2 (peroxiredoxin 2)
- Stx4a (syntaxin 4A (placental))
- Selenos (selenoprotein S)
- Prdx3 (peroxiredoxin 3)
- Slc25a24 (solute carrier family 25 (mitochondrial carrier, phosphate carrier), member 24)
- Ermp1 (endoplasmic reticulum metallopeptidase 1)
- Hif1a (hypoxia inducible factor 1, alpha subunit)
- Stk26 (serine/threonine kinase 26)
- Lrrk2 (leucine-rich repeat kinase 2)
- Stk24 (serine/threonine kinase 24)

Further genes annotated to more specific terms (131):
Pml, Zfp277, Fxn, Sod3, Pdk2, Ern1, Ddias, Ect2, Nme8, Hsp90aa1, Atp7a, Wnt16, Map3k5, Ripk3, Pex2, Pdcd10, Hspa8, Pex12, Ucp1, Btk, Pex5, Trpa1, Bnip3, Fabp1, Zfp580,
Cdk1, Rhob, Pla2r1, Sphk1, Cbx8, Txn1, Rela, Mmp2, Cat, Net1, Mapk7, Gpr37l1, Crygf, Mgst1, Psap, Apex1, Cygb, Fos, Pjvk, Trp53, Lcn2, Ppp5c, Top2b, Src, Fyn,
Agap3, Klf4, Ambp, Pex10, Ezh2, Ccs, Fer, Apoa4, Atm, Bmal1, Ripk1, Txndc2, Oser1, Pdgfra, Ngb, Tnfaip3, Klf2, Atg7, Dapk1, Il18rap, Map2k4, Sin3a, Pcna, Sirt1, Nppa,
Ppef2, Sirpa, Plekha1, Mpo, Becn1, Pdgfd, Ptprk, Romo1, Tmigd1, Il6, Pcgf2, Trpm2, Gpr37, Oxr1, Cpe, Smpd3, Slc8a1, Glrx2, Rps3, Adprs, Pex13, Mdm2, Rnf146, Mb, Nos3,
Cryge, Sirt6, Ankzf1, Cdkn2a, Edn1, Trp53inp1, Rbfox2, Mmp3, Ppif, Pex14, Trpc6, Cyp1b1, Aqp1, Hsf1, Capn1, Mapk13, Myb, Ogg1, Stat6, Anxa1, Crygd, Cfl1, Tet1, Pdgfrb, Axl,
Hdac2, Mapk9, Prdx1, Ercc6l2, Hdac6, Kdm6b
